GO term: embryonic cranial skeleton morphogenesis
Species: Xenopus tropicalis
Database: Gene Ontology annotations
Description: The process in which the anatomical structures of the cranial skeleton are generated and organized during the embryonic phase.
Identifier: GO:0048701
Synonyms: embryonic cranium morphogenesis
Parent terms: is a embryonic skeletal system morphogenesis; part of cranial skeletal system development
Child terms with annotated genes: embryonic viscerocranium morphogenesis (1)
Aspect: biological process
Evidence codes: IBA biological aspect of ancestor; IGI genetic interaction

Genes annotated directly (2):
- pdgfra (platelet derived growth factor receptor alpha): involved in, IBA
- rac1 (Rac family small GTPase 1): acts upstream of or within, IGI PMID:33318149

Further genes annotated to more specific terms (1):
- nipbl (NIPBL, cohesin loading factor)
